Organism: Homo sapiens
Source: Rat Genome Database disease ontology annotations
Evidence codes: IAGP association of genotype and phenotype

Genes annotated directly (1):
- MFN2 (mitofusin 2): IAGP from OMIM; IAGP from ClinVar PMID:16043786; IAGP from ClinVar PMID:16437557; 4 more

Disease: Charcot-Marie-Tooth Disease Type 6A
Identifier: DOID:9007697
Synonyms: Charcot-Marie-Tooth disease 6A; CMT6A; hereditary motor and sensory neuropathy, type VIA; hereditary motor and sensory neuropathy, type VIA, with optic atrophy; HMSN6A; HMSN VIA
Parent terms: is a Charcot-Marie-Tooth disease type 6
